TAFETINIB
Homo sapiens, DGIdb

Targets (5):
- FLT3 (fms related receptor tyrosine kinase 3): inhibitor; GuideToPharmacology
- FLT4 (fms related receptor tyrosine kinase 4): inhibitor; GuideToPharmacology
- KDR (kinase insert domain receptor): inhibitor; GuideToPharmacology
- PDGFRB (platelet derived growth factor receptor beta): inhibitor; GuideToPharmacology
- RET (ret proto-oncogene): inhibitor; GuideToPharmacology
